GO term: cell-substrate adhesion
Species: Gallus gallus
Database: Gene Ontology annotations
Description: The attachment of a cell to the underlying substrate via adhesion molecules.
Identifier: GO:0031589
Parent terms: is a cell adhesion
Child terms with annotated genes: cell-matrix adhesion (72); substrate adhesion-dependent cell spreading (33)
Aspect: biological process
Evidence codes: IBA biological aspect of ancestor; IEA electronic annotation; IMP mutant phenotype; ISS sequence or structural similarity

Genes annotated directly (5):
- EPHB1 (EPH receptor B1): involved in, IEA; ISS
- FN1 (fibronectin 1): involved in, IMP PMID:6833366
- SMAD6 (SMAD family member 6): involved in, IEA; ISS
- SORBS1 (sorbin and SH3 domain containing 1): involved in, IBA
- VWF (von Willebrand factor): involved in, IBA; IEA

Genes annotated directly: involved in, IEA (10):
A0A8V0ZI40, CDH11, FAT2, ITGA2, ITGA6, ITGAV, ITGB1, ITGB3, PRKX, TEK

Further genes annotated to more specific terms (86):
- A0A8V0X134
- A0A8V0YK80
- A0A8V0ZAN4
- A0A8V1AFM6
- ACTN2 (actinin alpha 2)
- ADAM9 (ADAM metallopeptidase domain 9)
- ADAMTS12 (ADAM metallopeptidase with thrombospondin type 1 motif 12)
- ANGPTL3 (angiopoietin like 3)
- BCR (BCR activator of RhoGEF and GTPase)
- BVES (blood vessel epicardial substance)
- CD34 (CD34 molecule)
- CD63 (CD63 molecule)
- CORO2B (coronin 2B)
- CSPG4 (chondroitin sulfate proteoglycan 4)
- CTTN (cortactin)
- EMP2 (epithelial membrane protein 2)
- EPDR1 (ependymin related 1)
- EPHA1 (EPH receptor A1)
- EPHB3 (EPH receptor B3)
- FER (fer (fps/fes related) tyrosine kinase)
- FERMT1 (fermitin family member 1)
- FERMT2 (fermitin family member 2)
- FERMT3 (FERM domain containing kindlin 3)
- FGB (fibrinogen beta chain)
- FGG (fibrinogen gamma chain)
- FRAS1 (Fraser extracellular matrix complex subunit 1)
- FREM1 (FRAS1 related extracellular matrix 1)
- FREM2 (FRAS1 related extracellular matrix protein 2)
- FZD4 (frizzled class receptor 4)
- HOXD3 (homeobox D3)
- HPSE (heparanase)
- ILK (integrin linked kinase)
- ITGA1 (integrin subunit alpha 1)
- ITGA11 (integrin subunit alpha 11)
- ITGA2B (integrin subunit alpha 2b)
- ITGA3 (integrin subunit alpha 3)
- ITGA4 (integrin subunit alpha 4)
- ITGA7 (integrin subunit alpha 7)
- ITGA8 (integrin subunit alpha 8)
- ITGA9 (integrin subunit alpha 9)
- ITGAD (integrin, alpha D)
- ITGB1BP1 (integrin subunit beta 1 binding protein 1)
- ITGB2 (integrin subunit beta 2)
- ITGB4 (integrin subunit beta 4)
- ITGB5 (integrin subunit beta 5)
- ITGB6 (integrin subunit beta 6)
- ITGBL1 (integrin subunit beta like 1)
- LAMA5 (laminin subunit alpha 5)
- LAMB1 (laminin subunit beta 1)
- LAMB2 (laminin, beta 2 (laminin S))
- LAMB4 (laminin subunit beta 4)
- LAMC1 (laminin subunit gamma 1)
- LIMS1 (LIM zinc finger domain containing 1)
- LOC101748153 (laminin subunit beta-2-like)
- LOC107049666 (integrin beta-7-like)
- MADCAM1 (mucosal vascular addressin cell adhesion molecule 1)
- MICALL2 (MICAL like 2)
- MKLN1 (muskelin 1)
- MSLN (mesothelin)
- MSLNL (mesothelin-like)
- NID1 (nidogen 1)
- NID2 (nidogen 2)
- NTN4 (netrin 4)
- NTN4L (netrin-4-like)
- OTOA (otoancorin)
- PARVA (parvin alpha)
- PARVB (parvin beta)
- PARVG (parvin gamma)
- PEAK1 (pseudopodium enriched atypical kinase 1)
- PIP5K1A (phosphatidylinositol-4-phosphate 5-kinase type 1 alpha)
- PTPRK (protein tyrosine phosphatase, receptor type K)
- PXN (paxillin)
- RAC1 (ras-related C3 botulinum toxin substrate 1 (rho family, small GTP binding protein Rac1))
- RADIL (Rap associating with DIL domain)
- RCC2 (regulator of chromosome condensation 2)
- RSU1 (Ras suppressor protein 1)
- SNED1 (sushi, nidogen and EGF like domains 1)
- SRC (SRC proto-oncogene, non-receptor tyrosine kinase)
- SRCIN1 (SRC kinase signaling inhibitor 1)
- SVEP1 (sushi, von Willebrand factor type A, EGF and pentraxin domain containing 1)
- TECTA (tectorin alpha)
- THSD1 (thrombospondin type 1 domain containing 1)
- THY1 (Thy-1 cell surface antigen)
- TNN (tenascin N)
- VWA2 (von Willebrand factor A domain containing 2)
- WHAMM (WAS protein homolog associated with actin, golgi membranes and microtubules)
